microRNA set: GO0045444 fat cell differentiation
Species: Homo sapiens
Database: miEAA, miRWalk GO mature

microRNAs (110):
- hsa-miR-185-5p
- hsa-let-7g-5p
- hsa-let-7b-5p
- hsa-miR-26b-5p
- hsa-miR-92b-3p
- hsa-miR-302c-3p
- hsa-miR-26a-5p
- hsa-miR-150-5p
- hsa-miR-296-5p
- hsa-miR-132-3p
- hsa-miR-1-3p
- hsa-miR-302a-3p
- hsa-miR-25-3p
- hsa-miR-423-3p
- hsa-miR-9-5p
- hsa-miR-192-5p
- hsa-let-7e
- hsa-miR-375-3p
- hsa-miR-101-3p
- hsa-miR-196a-5p
- hsa-miR-338-3p
- hsa-miR-16-1-3p
- hsa-miR-503-5p
- hsa-miR-19a-3p
- hsa-miR-335-5p
- hsa-miR-153-3p
- hsa-miR-130b-3p
- hsa-let-7b
- hsa-miR-19b-1-5p
- hsa-miR-365a-3p
- hsa-miR-615-3p
- hsa-miR-183-5p
- hsa-miR-21-5p
- hsa-miR-99a-5p
- hsa-miR-197-3p
- hsa-miR-205-5p
- hsa-miR-324-3p
- hsa-miR-124-3p
- hsa-miR-22-3p
- hsa-miR-17-5p
- hsa-miR-125b-5p
- hsa-miR-877-3p
- hsa-miR-98-5p
- hsa-miR-149-5p
- hsa-miR-204-5p
- hsa-miR-93-5p
- hsa-miR-145-5p
- hsa-miR-424-5p
- hsa-let-7e-5p
- hsa-miR-16-5p
- hsa-miR-186-5p
- hsa-miR-122-5p
- hsa-miR-340-5p
- hsa-let-7f-5p
- hsa-miR-96-5p
- hsa-miR-34b-3p
- hsa-miR-92a-3p
- hsa-miR-223-3p
- hsa-miR-195-5p
- hsa-miR-193b-3p
- hsa-let-7i-5p
- hsa-miR-324-5p
- hsa-miR-135b-5p
- hsa-let-7c-5p
- hsa-miR-100-5p
- hsa-miR-155-5p
- hsa-miR-425-5p
- hsa-miR-449a
- hsa-miR-107
- hsa-miR-106b-3p
- hsa-miR-215-5p
- hsa-miR-10a-5p
- hsa-miR-30c-5p
- hsa-miR-34c-5p
- hsa-miR-148b-3p
- hsa-miR-184
- hsa-miR-378a-5p
- hsa-miR-1296-5p
- hsa-miR-379-5p
- hsa-miR-32-5p
- hsa-let-7a-5p
- hsa-miR-218-5p
- hsa-miR-708-5p
- hsa-miR-15a-5p
- hsa-miR-19b-3p
- hsa-miR-520b-3p
- hsa-miR-27a-3p
- hsa-let-7d-5p
- hsa-miR-10b-5p
- hsa-let-7g
- hsa-miR-760
- hsa-miR-130a-3p
- hsa-miR-128-3p
- hsa-miR-125a-5p
- hsa-miR-106b-5p
- hsa-miR-211-5p
- hsa-miR-182-5p
- hsa-miR-374b-5p
- hsa-miR-34a-5p
- hsa-miR-484
- hsa-miR-370-3p
- hsa-miR-744-5p
- hsa-let-7c
- hsa-miR-15b-5p
- hsa-miR-20a-5p
- hsa-miR-30b-5p
- hsa-miR-99b-3p
- hsa-miR-103a-3p
- hsa-miR-137-3p
- hsa-miR-590-3p
